GO0030515 snorna binding
Homo sapiens, miEAA, miRWalk GO mature

microRNAs (16):
hsa-let-7b-5p, hsa-miR-124-3p, hsa-miR-155-5p, hsa-miR-16-5p, hsa-miR-192-5p, hsa-miR-215-5p, hsa-miR-221-3p, hsa-miR-23b-3p, hsa-miR-24-3p, hsa-miR-25-3p, hsa-miR-30a-5p, hsa-miR-31-5p, hsa-miR-324-3p, hsa-miR-330-5p, hsa-miR-615-3p, hsa-miR-92a-3p
